Organism: Homo sapiens
Source: DisGeNET, all sources
Class: Finding

Score 0.1 to 0.3 (17):
GNAO1, KCNA1, NEUROD2, NHS, NPR2, RPS6KA3, SCN2A, CDKL5, STXBP1, CASK, PIGQ, PNKP, PIGP, SLC25A22, TRIM8, SIK1, ARX

Disease: Broad finger
UMLS: C1844906
